Compound: PD169430
Species: Homo sapiens
Database: Probes & Drugs

Targets (19):
- PSMA1 (proteasome 20S subunit alpha 1): biochemical pActivity 6.63
- PSMA2 (proteasome 20S subunit alpha 2): biochemical pActivity 6.63
- PSMA3 (proteasome 20S subunit alpha 3): biochemical pActivity 6.63
- PSMA4 (proteasome 20S subunit alpha 4): biochemical pActivity 6.63
- PSMA5 (proteasome 20S subunit alpha 5): biochemical pActivity 6.63
- PSMA6 (proteasome 20S subunit alpha 6): biochemical pActivity 6.63
- PSMA7 (proteasome 20S subunit alpha 7): biochemical pActivity 6.63
- PSMA8 (proteasome 20S subunit alpha 8): biochemical pActivity 6.63
- PSMB1 (proteasome 20S subunit beta 1): biochemical pActivity 6.63
- PSMB10 (proteasome 20S subunit beta 10): biochemical pActivity 6.63
- PSMB11 (proteasome subunit beta 11): biochemical pActivity 6.63
- PSMB2 (proteasome 20S subunit beta 2): covalent; biochemical pActivity 6.63
- PSMB3 (proteasome 20S subunit beta 3): biochemical pActivity 6.63
- PSMB4 (proteasome 20S subunit beta 4): biochemical pActivity 6.63
- PSMB5 (proteasome 20S subunit beta 5): biochemical pActivity 6.63
- PSMB6 (proteasome 20S subunit beta 6): biochemical pActivity 6.63
- PSMB7 (proteasome 20S subunit beta 7): biochemical pActivity 6.63
- PSMB8 (proteasome 20S subunit beta 8): biochemical pActivity 6.63
- PSMB9 (proteasome 20S subunit beta 9): biochemical pActivity 6.63
